microRNA set: RP11-796E2.3
Species: Homo sapiens
Database: miEAA, NPInter mature

microRNAs (1):
- hsa-miR-106a-3p
